Organism: Mus musculus
Source: TFLink, small- and large-scale evidence (part 3 of 3)

Targets, continued:
Tmem182, Midn, Tnfaip8, Sez6, Ccdc87, Gatd3a, Rpl4, Fcho1, Dpp7, Piezo1, Tcaf3, Apoc2, Ints11, Ociad1, Garem1, Fads2, Efnb1, Copg1, Angpt1, Tagln3, Acad10, Tmc3, Gm14496, Prkab1, Ilkap,
Slc38a9, Hrh1, A830031A19Rik, Tada2b, Asb2, 4933406P04Rik, Atad2, Marchf1, Alx3, Penk, Mtnr1a, Arpc4, Tsg101, Cdc26, Taco1, Sgo1, Psmg3, Arnt, Rpl18, Exoc8, Fam240a, Atp5mj, Sirt4, Mcf2l, Slc9a6,
Birc2, Rap1b, Nhp2, Rims2, Syndig1, Arih2, Zfp605, Igkv17-127, 1700086D15Rik, Cdh8, Fam124a, Lmbr1l, Unc45a, Abca12, Ssmem1, Hdac8, Ubxn2a, Mroh8, Otos, Guf1, Col4a1, Cct8, Phc2, Atox1, Cnot1,
A830005F24Rik, St7, Pdss2, Gpm6a, Shb, Slc35c1, Map1a, Mknk2, Poc5, Jakmip1, Nudt2, Cdc25b, Ctsw, Rubcnl, Flna, Gnpda2, Ppp1r15a, Rangrf, Gls, Kpnb1, Cpsf7, Prkcz, Cwf19l1, Rbm27, B230217C12Rik,
Chchd5, Sp4, Tia1, Slx4, Pagr1b, Ddx55, Tmub1, Sft2d2, Fam53c, Nipal3, Tmem178b, Mrpl13, Lztr1, Gm21992, Minar1, Rnf111, Ahsa1, Sir2l1, Dnajb5, Postn, Mical3, Fkbp14, Mcm7, Gm5784, Idh3a,
Ufm1, Apip, Ss18l2, Rbbp6, Kcnj16, Phox2b, Lefty1, Ddx42, Tmem39a, Ddx51, Ap1g2, Fam98c, Cdt1, Rpap3, Brd9, Gm29427, Pex7, Hmgn1, Fbxo7, Nr1h5, Ablim2, Pde1c, Cfap299, Ubl3, Msh6,
Dynlt1, Nphp4, Man1a, Zfp280d, Maneal, Efl1, Nr2c1, Tmem108, Txndc15, Cluh, Phactr4, Zbtb41, Sumf1, Tspan9, Dph6, Cep57l1, Thap7, Col2a1, Alkbh5, Tceanc, Eif2b1, Sacm1l, Six5, Kcna2, Rtn1,
Tars2, Myo19, Otulin, Mbd2, Col1a2, Paip2, Ywhag, Dtymk, Mis18a, Gorasp2, Slc2a8, Srrm2, Rtl8b, Mdk, Ndufs2, Zdhhc21, Fasn, Ndufaf3, Cdk4, 1700012A03Rik, Snx17, Kdm4b, Psenen, Mtif2, Tle7,
Stambpl1, Vps11, Mphosph6, Plec, Mboat7, Pcdhb13, Misfa, Stt3a, Gata3, Ptpa, Arf2, Clcn2, Tmem209, Cmtm6, Mrps33, Calm3, Cox19, Nefl, Mamdc4, Dscam, Wdr24, Zc3hav1l, Lysmd3, Faim, Zfp524,
Rnf138rt1, Ndufa2, Vwf, Rps20, Dgat2, Mthfr, Lamtor4, Frat2, Borcs7, Palm3, Rgs8, Thumpd2, Socs2, Zfp60, Tmem70, Ush1c, Ppp2r2a, Lrit2, Lrrc49, Crkl, Fzd3, Cd81, Mettl4, Deup1, Hbq1a,
Spag4, Rbbp5, A930033H14Rik, St3gal6, Tmed4, Prrt3, Epha4, Oxnad1, Dok6, Id2, Lipt1, Ushbp1, Kbtbd6, Smim7, Rhou, Exoc3l2, Adamtsl1, Tmem59, 4930555F03Rik, Ndufaf8, Cetn2, Or5j3, Kbtbd3, Chrnb1, Dyrk1b,
Tmem67, Cep55, C1d, Hepacam2, Cenpf, Usp39, Akr1b10, Vipas39, Ppdpf, Lmbrd2, Pheta1, Ccr5, Immp1l, Cct7, Trip4, Gm10735, Gpx4, Mcub, Bbs7, Bbx, Ostc, Arl4a, Bace2, Ctnnb1, Psd,
Immt, Pepd, Mical1, Avil, Znrd2, Gal3st2, Fosl2, Fgf15, Trip11, Tmem170b, Stk38, Gm17268, Hycc2, Itgb5, Eaf2, AI987944, Phb2, Hebp1, Zfp277, Tram1, Dis3l, Eny2, Gmppa, Camsap2, Rbl2,
Orc4, Tsen34, Smarcc1, Traj33, Il15, Spin1, Col7a1, Egr1, Pilrb1, Gemin2, Nprl2, Csmd1, Klf7, C2cd4d, Leprot, Scd2, Dido1, Mrpl21, Rab33b, Srf, Utp3, Rexo1, Tstd2, Zfp800, Eif2s3x,
Nusap1, Creb3l2, Nphs2, Kif21a, Kctd19, Shroom1, Slc46a3, Rbm11, Tmem132d, Mal, Fcrl1, Atxn7, Otud7b, Tnpo2, Cox10, Rapgefl1, Poln, Coro1c, Dgcr6, Ccdc28a, Sphk2, Hibadh, Krtap13-1, Dux, Aptx,
Lrrc1, Cpeb2, Gstm1, Tcf7l2, Wdtc1, Gm10549, Donson, Nadk2, Ell2, Atcay, Derl3, Capzb, Cbx5, Mtmr2, Zfp518b, Tenm2, Ago3, Arid5a, Ift172, Ptpra, Unkl, Nmnat1, Ppp2r3d, Rbbp8, Ears2,
Gm20696, Rangap1, Myc, Scarb1, Nsmce4a, Llgl2, Fam111a, Usp14, Snx1, Mvb12a, Kcnq1, Sertad2, Glrx3, Chd1, Ndufv2, Lcmt1, Nubpl, Fgf18, Kcnd3, Kctd1, Dtwd1, Babam1, Creb1, Fkbp1b, Cfap52,
Lamtor5, Myorg, Zfp41, Rpl23a, Slc25a47, Rc3h1, Tox4, Lama3, Kctd12, Zfp51, Otud5, Prpf40a, Lrrcc1, Tent5c, Lhx2, Lrriq3, Epha3, Rnf7, Hspa13, Nt5dc3, Ccdc202, Rln1, Ncs1, Cd2bp2, Ap4s1,
Slc24a2, 1700025C18Rik, Ptcd3, Cd200r3, Adgrg4, Cog6, Or12d2, Rdh13, Aldh9a1, Adam15, Zdhhc24, Arhgap6, Nme6, Appbp2, Vezf1, Kctd2, Cox8a, Ier5l, Tent5a, Dner, Vamp4, Tmem39b, Txnl1, Ppt2, Cenpu,
Pdcd2, Adgrb3, Stag2, Fuom, Ambra1, Vmn1r185, Fat1, Ppp1r12b, Abi2, Wdfy1, Syt14, Cyyr1, Dhx32, Mrps34, Them5, Kif28, Ttc23, Homer1, Slc25a12, Fance, Cox18, Bltp1, Coil, Ulk4, Ap1s1,
Rbpms, Thumpd1, Mastl, Anapc1, Sufu, Caps2, Pwp1, Cbx7, Uqcc4, Or10ad1c, Hydin, Acsl3, Herc1, Rpl26, Erlin1, Slc1a3, Prmt3, Mutyh, Efcab6, Hba-a1, Ints10, Nsa2, Map3k5, Ptov1, Fkbp8,
C2cd3, Lbhd1, Proser1, Poglut1, Tra2b, Gria3, Ythdf3, Eif2ak4, Pigs, Amt, Ncor2, Gpalpp1, Wbp4, Exosc7, Sh3bgrl, A730049H05Rik, Slc10a6, Mfn1, Rasl12, Snapc4, Polr1a, 4933424G06Rik, Eef1akmt3, Pbx1, Pagr1a,
Bdh2, Tspan13, Blzf1, Cipc, Pigf, Celf5, Fndc1, Trarg1, Fgf2, Tmem38a, Glt8d1, Il1r2, Ndel1, Crlf1, Dapk3, Atp8a1, Trappc2l, Abca1, Sowahb, Paqr5, Akr1cl, Spcs2, Dcakd, Cav2, Ptdss2,
Hadhb, Lrch3, Rad54l, Gm4861, Wdr83os, Mphosph8, Ank3, Coasy, Picalm, Tmem151a, Lactb, Ube2v1, Fam133b, Nfyb, Ldha, Sdc1, Zfp839, Qdpr, Gmppb, Gfod1, Lmtk2, Nrxn2, Rab11b, Eed, Klhl6,
Hsp90aa1, Pop7, Gcn1, Ube2k, Slc25a36, Gpatch2, Shroom3, Atp5mg, Afg3l2, Tatdn2, Wbp2, Cdk2ap2, Cryzl2, Med8, Olfml2b, Inafm1, Bloc1s5, Txnrd1, Apoh, Naa60, Cacnb3, Ttc21a, Kmt5a, Pih1d2, Commd4,
Tax1bp1, Tmem87a, Nalf1, Morc2a, Camta1, Slc22a23, Leng9, Zfp941, Asb3, Stx18, Gpsm2, Npc1, Mettl1, Pak6, Fgfr1op2, Zeb2, Manf, Adam22, Ube2r2, Pomp, Tcp11, Stab1, Magee2, Ctxn3, Fbxw17,
Trpm1, Amph, Trim46, Eya4, Hsd17b10, Zbtb7c, Polr2i, Eva1b, Kcnab2, Zfp512b, Rab36, Mgat5, Or4d10, Dnajb9, H2ac21, Ovol3, Ppme1, Mical2, Chac1, Rgs12, Emid1, Pus7l, Lhx6, Sdk1, Amotl2,
Tro, Pgpep1, Cux2, Btbd8, Pgm1, Hirip3, Mapk8, Uqcrc2, Snx5, Hadh, Itpkc, Dusp12, Unc50, Xrcc3, Zc3hav1, Tlr1, Prdx2, Ncoa7, Edem3, Dct, Spmip8, Aoc1, Cars2, Trim8, 1700020L13Rik,
Klhl15, St6galnac2, Zfp984, Akap10, Prpsap1, Palld, Mettl16, Hgsnat, Coro2b, Pam, Cpox, Map3k12, Kctd20, Stx17, Dnaaf4, Gadd45a, 9130213A22Rik, Snrpb2, Nup50, Sdcbp, Tm2d2, Rnf138, Get4, Copa, Alx4,
Or2y3, Rprd1b, Chrng, Gm10717, Phlda1, Igkv9-124, Slc25a11, Misp, Ndufa11, Ccl25, Rpl3, Chi3l1, Nfkbid, Lins1, Pip4k2a, Sfpq, Ripply2, Gm10762, Gata3os, Slc27a3, Rsl24d1, Oprl1, Casp8ap2, Mxd4, Cks2,
Rps19bp1, Zfp763, Nsun5, Tnfsf13, Slc35a2, Ganab, Pfdn5, Rps21, Nfrkb, Rbm5, Gpm6b, Or5t9, Prkar2b, Rab18, Slc37a3, Kif17, Cenph, Bclaf1, Alyref, Dglucy, Cdca4, Hsd17b14, Iars1, Timeless, Tymp,
Icam5, Slco1c1, Zbtb9, Mrpl17, Mus81, Maip1, Dop1b, Rptor, Usp32, Pogz, Tnks2, Osbp2, Scaf4, Shc4, Rffl, Tuft1, Srd5a3, Sh2b3, Drc5, Osr2, Pigx, Usp8, Ctdsp1, Mapkapk5, Trmt9b,
Nuak2, B430218F22Rik, Dlgap1, Pcsk4, H13, Svil, Usp6nl, Vwa2, Adcy9, Exoc1l, Fip1l1, Ccne2, Zkscan3, Macrod1, Dlst, Mettl21a, Lyrm2, Rbfox2, Armc7, Arnt2, Isoc1, Fanci, St8sia6, Cenpn, Ube3c,
Trim21, Chtf8, Fam114a1, Stxbp5, Tjp3, Zfp493, Pdlim2, Rbm39, Bnip3l, Gtf3c6, Pla2g4a, Faxc, Prrg4, Or5aq6, Fam135a, Garin1a, Carm1, Scamp4, Gnb1, Ikzf2, Ndnf, Chaf1a, Tbx18, Washc2, Mon1b,
Gk, Fnbp1l, Tardbp, Fig4, Ttyh3, Srp14, Cdc123, Pik3r1, Anxa3, Stx4a, Pfdn6, Gldc, Trim36, Ccnl1, Mta1, Susd3, Smim14, Rpp14, Cystm1, Cntnap5b, Itga4, Eif2ak3, Nkapl, Hscb, Eef1akmt4,
Foxo1, Tusc3, Hspa12b, Ephx4, Serping1, Apeh, Cdk12, Pax2, Cacna1c, Slc25a23, Ipo13, Ccdc88c, Btrc, Tmem131l, Srsf4, Fabp5, Adcy3, Bdnf, Sst, Rsad1, Pip4p1, Dhcr24, Acox3, Spats2, Epha7,
Sfrp2, Tsen15, Rer1, Cep19, Ptprj, Zfand2a, Mybpc1, Cyba, Eif4ebp1, Prss36, Pdap1, Cacnb1, Asap2, Syn3, Fcgr1, Rbsn, Or4p8, Frmd4b, Cfap36, Gnaq, Dedd, Pcdh19, Yeats4, Htr1d, Umps,
Kif21b, Mypop, Sipa1, Zfp574, 2310009B15Rik, Shisa2, Acot13, Gm16253, Samhd1, Atxn7l2, Vmn1r183, Cnot6l, Or6k6, Flii, Nrbf2, Gtpbp1, Rab11a, Kank2, Grid1, Nfam1, Bad, Shq1, Sub1, Fgf9, Acot10,
Plpp1, Taok2, Zcchc4, Xpc, Usp22, Rnf157, Pdk3, Lmntd1, C8g, Atoh8, Or8g23, Klb, Slc25a5, Tmem231, Ift56, Rpl13, Macf1, Senp1, Arhgef40, Rasal2, Selenos, Neurl1a, Ppp1r17, Sulf2, Hs3st3a1,
Ssrp1, Brcc3, F2, Hmgn5, Galr3, Fbxo8, Dus1l, Cenpp, Or52ab7, Rplp2, Fam8a1, Lrrc51, Top6bl, Psmg4, Ndufa13, Or10al4, Hebp2, Ferry3, Lrp1b, Ddx31, Hdhd5, Cox6b1, Lcmt2, Spp2, Gm10912,
Gm20431, Elk4, Has2, Mtx2, Svs3a, Bahcc1, Elapor2, Zbtb7a, Acaa1a, Ik, Wdr37, Bsn, Yod1, Slf2, Dnah9, Vasp, Prcp, Spopl, Kctd15, Dock6, Dnajc12, Upk1b, Fabp7, Rad54l2, Igkv11-125,
Slc25a28, Atg10, Zfp444, Phf3, Cfap263, Vmn1r69, Zwilch, Zfp982, Socs5, Atxn7l1, Cdc14a, Suco, Rpgrip1, Irf6, Mtif3, Npc2, Faf2, Nfatc2ip, Slc4a10, Slc2a9, Pofut2, Asxl2, Shc2, Sdhc, Slc4a4,
Psmc4, Tceanc2, Crhr2, Lhx9, Sik3, Pdzrn3, Cdc34, Or6s1, Helq, Calcr, Prkg1, Lyst, Lrch1, G3bp2, Ppp2r2d, Rtraf, 1700056E22Rik, Gpr161, Ccdc12, Gorab, Pcdh12, Cadm4, Lrrc8b, Fmr1nb, Catsper2,
Churc1, Aars2, Trmt11, Chmp2b, Atg4b, Slc40a1, Zc2hc1b, Cnksr3, Tent2, Plaa, Zfp526, Col11a1, Mkx, Adprhl1, Bckdha, Tpst1, Ska2, Cenpx, Trim44, Bcl3, Cdk11b, Flrt3, Etv6, Eef2, Rab3gap2,
Cd36, Igsf9, Sirt7, Or5m3, Cops7a, Rnf216, Dyrk2, Oip5, Rcc1, B930094E09Rik, Tyw2, Blvrb, Glo1, Rab24, Zfp382, Scp2, Rprd2, Nkain4, Cnot7, Cad, Mcm3, Pgap1, Mmgt1, Eif2ak2, Mt-Cyb,
Mtco2, Xrcc4, Snrnp27, 9230109A22Rik, Mrpl34, Rpl22, Cdc42bpa, Cep68, Bet1, Tom1l1, Sall2, E2f3, Nip7, Ptprd, Ggcx, Pamr1, Ptpn21, Ddost, Tspyl1, Ube2c, Ctdspl2, Tmem132a, Hexim1, Daglb, Slc2a3,
Kremen1, Mapk8ip3, Traj21, AU040320, Lypla2, Mfsd1, Steap3, Kras, Bcat1, Dock11, Pdk2, Dnajb4, Sephs2, Traj52, Dnase2b, Eif2b3, Ugt2a1, Acbd5, Oxld1, Ppp1r3f, Rrm2, Ung, Gm20517, Cfap100, Zc3h3,
Kdm4a, Alox8, Nup160, Tecr, Dact2, Copz2, Ttll13, Zfp976, Trav9-2, Tnfaip1, Ilk, Ddias, Tiparp, Mphosph10, Cab39, Mideas, Fam110b, Armc2, H3c1, Oacyl, Ndufb4, Atg4d, Nkrf, Nek2, Pitrm1,
Ano2, Ppip5k2, Ptchd1, Tas2r124, Comtd1, S100pbp, Gmpr2, Zfp568, Cfap210, Hdgf, Fyttd1, Snai3, Tfap2e, Dpf2, Htra1, Asah1, Ap3b2, Srebf2, Crppa, Zbtb46, Spag8, Zfp65, Zfp628, Rab11fip4, Ache,
Sox9, Nacad, Clasrp, Ccdc28b, Nf2, Gm21738, Slc10a3, Id4, Tspo, Atp2a2, Actl6a, Kif20a, Ncstn, Adhfe1, Eps8, Gtpbp3, Gab3, Trav10d, Ltbp1, Syt3, Rrp1b, Cgn, Tmsb4x, Grin3a, Cul4a,
Cox7a2l, Eif4g1, Plcb4, Clstn3, Stmn2, Cc2d1b, Xrra1, Dnajb12, Etfa, Nudt16, Ccdc85a, Swt1, Mob3a, Adam2, Orai1, Wfdc2, Arid4a, Gabarap, Ncbp1, Trp53i13, Ccdc39, Poll, Tpm1, Marcksl1, Trpm7,
Mipol1, Tbx6, Flt1, H2ac4, Ahcyl1, Nrg4, Snca, Dctn4, Nxph4, Reep2, Wdr53, Cactin, Stxbp6, Arfgap1, Eva1c, Acin1, Arhgap27, Rsl1, Pgrmc2, Agpat4, Cep250, Rhot1, Vamp2, 2610008E11Rik, Xrn1,
Irf2, Plekhm3, 1700064H15Rik, Grwd1, Cul5, Bmp2k, Flacc1, Wwc2, Aco1, Jmjd8, Btf3, Mfap1b, Inka2, Arhgap35, Prdm4, Nrg1, Banf1, Dusp3, H2ac23, 4930523C07Rik, L3mbtl1, Sgsm3, Ifit1, Exoc5, Fkbp6,
Erlin2, Gcat, Msrb2, Pno1, Tab2, Pfn4, Abhd18, Cthrc1, Rrn3, Irak2, Bcl11b, Uchl1, Chrna9, Prr23a2, Fos, Sqstm1, Vti1a, Zfp646, Arhgef9, Pcx, Acaa2, Map2k4, Map2, Rpusd4, Gpc2,
Cd151, Hsf3, Rbm19, Dnm1, Pdrg1, Pcif1, Ubap2l, Lrp1, Spink11, Zfp169, Zbtb20, Zbed3, Prg2, Hkdc1, Sec61a1, Mtus1, Tmprss7, Fbxo30, Top1, Dlg1, Trim34a, Vav3, Xbp1, Tbx3, Tmprss11a,
Sp3, Whrn, Elf1, Nudt13, Eno2, Zfp119a, Tns3, Mettl13, Acadm, Pigo, Crocc, Ppp6r3, Aspm, Zranb1, Desi2, Phf13, Tm9sf3, Gnb4, Kcnk2, Gadd45b, Nr0b2, Dab1, Tmem62, Bag1, Preb,
Cfap69, Slc39a10, Cald1, Myo1c, Mthfd2, Pcdha11, Sf3a1, Uba52, Hspa14, Gle1, Fsd1l, Myrip, Sh3bgrl3, Zmynd12, Pla2g4b, Ccdc25, Cth, Pank2, Cdc7, Maf, Fbxo16, Rfx5, Ap4e1, Tbpl2, Gapvd1,
Herc3, Itgbl1, Zfpm1, Grap, Diablo, Timm22, Izumo4, Ropn1l, Akap3, Marchf3, Camk1, Cops8, Mymx, Rps15a, Slx9, Nifk, Fhip2a, Polr1e, Mis12, Zfp202, Cyb5b, Orai2, Chordc1, Sptbn1, Dcun1d5,
Chmp4c, Serp2, Tmem167b, Pde6d, Cdh18, Fmo5, Ift57, Zmat1, Optc, Pla2g15, Ephb1, 1700069L16Rik, Tspan12, Evi5, Arvcf, Exoc7, Sap30bp, Upf3a, Fmr1, Atp6v1g2, Elavl4, Npy1r, Marchf7, Selenop, Ccr1l1,
Nap1l4, Thg1l, Adgra1, Fgd6, Piezo2, Lman2, Rars2, Wdr13, Acsm2, Arhgef2, Trpt1, Med11, Eif3m, Cant1, Tmem41b, Sucla2, Gk5, Wdr93, Pex11a, Fkbp4, Enoph1, Foxred2, Hsd3b7, Chchd7, Tk1,
Ttk, Prpf6, Fam162a, Prelid3a, Rxfp3, Ndufc1, Exo1, Rps6ka2, Sema6a, Plek, Stam, Mrpl47, Lemd1, Tmem144, Eml3, Zfp963, Slc26a2, Vmn1r181, Nr2f1, Raver1, Srprb, Slc6a17, Tssk1b, Acadsb, Chrna7,
Or10aa3, Stard4, Cog1, Akap1, Acad9, 2610021A01Rik, Fahd2a, Ano7, Aloxe3, Klf15, Adar, Cnot4, Spata20, Ak5, Csn2, Shd, Fam187b, Ppt1, Trmt2a, Pkia, P2rx1, Dlg5, Tdrd3, Zfp689, Zranb2,
Hspb6, Ndn, Inava, Or10w1, Usp16, Rgl1, Misp3, Nudt5, Sash1, Adnp2, Kcnj8, Tuba1b, Cpeb3, Prkn, Kmt2a, Megf6, Btd, Fzd1, Mpv17, Nkx6-2, Leng1, Gal3st4, Pten, Siah1b, Gm10447,
Cfap44, Ehf, Nagk, Tpmt, 4930519P11Rik, Ubqln2, Adgb, Tmem185b, Ccdc90b, Terf1, Gm1043, Pfkp, Abcc5, Ctnnd2, Hmces, Ankrd24, Cox7a1, Mettl23, Usp9x, Pfkfb2, Ccdc171, Atp5if1, Gmnn, Mzt2, Tlx2,
Epn1, Ankrd6, Dad1, Parpbp, Dysf, Tex261, Zpr1, Psmd8, Eprs1, Vps13b, St13, Reg1, Pate14, Endog, Zbtb40, Ap5m1, Dsg3, Gm26965, Psmd10, Riiad1, Ctc1, Gm5113, Nhlrc2, Pmm2, Igf1r,
Kat5, Baz1b, Samd9l, Sstr1, Gem, Ankhd1, Mest, Tmbim1, Ermard, Pjvk, Depdc5, Rhbdf2, Grik4, Tubb2b, Pdgfd, Tlcd1, Chek1, Glul, Hps5, Bloc1s2, Jkamp, Chtop, Cetn3, Cyrib, Mfsd11,
Clk4, Slc25a14, Spry2, Osmr, Hs3st3b1, Adamtsl3, Rph3a, Jph4, Lyn, 1810010H24Rik, Ost4, Mmp17, Mrm2, Eif6, Heca, Maco1, Pik3c2a, Glyat, Nop14, Arpc5l, Nhlh1, Mettl28, Trmt10c, Stard3, Hacl2,
Ms4a13, Sgk3, Zbtb47, Fyb1, Ing5, Ddx52, Acbd4, Fis1, Runx1t1, Myo9a, Siah1a, Zfp229, Ciz1, Tdp2, Zfp40, Zfp770, Cd99l2, Ndst4, Zfp687, Brpf1, Sertad4, Msl3, Creld2, Pcgf5, Sgcz,
Kifc5b, Ccdc126, Krcc1, Trip13, Rpl10a, Olfr13, Cybc1, Vdac1, Fer, Hes6, Eif4h, Ppat, Celf1, Naa15, Tesk1, Naa80, Ttc17, Cspp1, Trbv2, Trabd2b, Ppp1r12c, Fbxo36, Ogt, Zfp454, Dnajc13,
Cep70, Scamp5, Apbb1, Rabgap1l, Dolpp1, Hat1, Emx2, Pole, Ehmt1, Dnah7c, Zfp953, Spsb3, Faap24, Ifitm7, Zfp566, Atxn2l, Chn2, Slc17a5, Suz12, Auts2, Dzank1, Akr1b8, Hadha, Rexo4, Ntan1,
Jun, Ccdc32, AA474408, Rbm41, Ccnc, Map2k3, Tox2, Triqk, Chrna3, Fam168a, Tmcc1, Prickle1, Hikeshi, Bcor, Zfp82, Tent4b, Or5m9, Ppox, Sh3pxd2a, Trim26, Gtpbp2, Wdr47, Eomes, Gtf3c3, Ivns1abp,
Stn1, Clec18a, Magi1, Pfn1, Pnrc2, Rps10, Camkk2, Ppp2r2c, Pknox1, Pcsk6, Zfp810, Rpl35, Trib1, Adipor2, Vmn1r4, Selp, Tcf4, Drc10, Wee1, Pask, Ninj1, Zbtb17, Ctnnbip1, Il6st, Atp6v1a,
Ube2q1, Fbxw11, Slc6a9, Klf10, Rps13, Rnf141, Agk, Ppp1cb, Phf23, Phf21b, Chrdl1, Hsd17b8, Slc25a13, Mdm4, Top3a, Bicd1, Tdrd1, Dtx4, Fam181b, Cgref1, Frmd5, Asphd2, Pak1ip1, Retsat, Uxs1,
Surf2, Vma22, Echdc2, Fbxl15, Pgls, Atp5pd, Cenpc1, Ighv1-67, Map1lc3a, Spata4, Timm21, L3mbtl4, Zfp786, Yars2, Ttc29, Arhgef7, Gnat3, Mindy4, Nelfb, Tmem116, Hemgn, Isca2, Ano6, Kcnh8, Dapk1,
Otud7a, Cdh7, Naa35, Mdh1b, Trdmt1, Lrrc72, Mfhas1, Cnr1, Pou2f1, Tnfaip3, Frg1, Selenoi, Islr2, Stk36, Dhx30, Ndfip2, Asap1, Smarcad1, Lmod1, Zfp236, Rab3c, Zfp24, Unc5c, Abcb6, Cyth1,
Cirsr, Slco1a5, Ppm1d, Sim2, Map3k7, Myo3a, Phactr3, Dbndd1, Smg1, Nup58, Fdxacb1, Nt5m, Coa6, Vps26b, Tbx5, Rbm7, Dll1, Usp36, Smim30, Hmg20a, Pcyt1a, Rps27, Cmklr1, Tnrc18, Kif26a,
Jpt2, Fblim1, Pwwp3b, St6galnac3, Ktn1, Ptpn18, 4930447C04Rik, Tfap2b, Tcim, Prorp, Pear1, Dnajc19, Teddm2, Vars2, Cep95, Ermardl2, Smc1a, Scaf8, Pnpla8, Usp44, Pelp1, Golga2, Pithd1, Smc3, Tdrkh,
Mtarc2, Siae, Pdhx, Anapc7, Bik, Trim28, Trav12-1, Specc1, Sec24b, Mok, Adgra2, Sall4, Aqp8, Myh7b, Bckdk, Ap1m1, Morn2, Mrpl16, Rpl12, Ap4m1, A2m, Rmc1, Pms2, Ube2s, Galnt15,
Acap3, H1f2, Slc4a2, Sri, Apold1, Tacc2, Wdfy3, St8sia5, Gins4, Grin2a, Nhsl2, Rtkn2, Cap1, Slc2a2, Ing1, Or1o4, Gfus, Zmynd11, Cnot11, Camk1g, Zfyve21, Per2, Vgf, Mesp2, Hnrnpa1,
Erp29, Camsap1, Gzmf, Ywhab, Cln6, Dgcr2, Zfp787, Med19, Ginm1, Mtnd1, Prelid1, Gm10964, Ift27, Them6, Kdm2b, Banp, Gm43218, Gm10718, Kntc1, Schip1, Hdhd3, Tlx3, Oxr1, Tomm70a, Ppp3ca,
Arpc1a, Zdhhc19, Gdf9, Kiaa1522, Ankib1, Ddhd2, L3hypdh, N4bp2l1, St18, Ctdnep1, Egfem1, Cpsf2, Camk2n1, Nup85, Srgap2, Ift20, Trdv1, Itln1, Esyt3, Man2c1, Npr1, Wipf2, Znhit3, Foxp4, Ikzf5,
Fgf5, Urm1, Lrrc66, Lmo2, Fbxo33, Hmgcll1, Metap1d, Plcg1, Mettl6, Smim35, Rlim, Mtus2, Xpr1, Actn4, Traj27, Rps26, Zdhhc12, Sptlc2, Unc13a, Ptn, Trim24, Ino80c, Gm7008, St8sia1, Mitf,
B3glct, Cenpw, Anp32a, Topbp1, Snrnp25, Fam171b, Polr2b, Tsacc, Zfp667, Agr3, Mpv17l2, Abhd14b, Gm10959, Pcca, Psmc6, Rere, Hs3st1, Csrnp3, Isoc2b, Ier5, Slc39a9, Cirbp, Gnptab, Ttc9b, Kmt2d,
Alkbh1, Fdxr, Tmem186, Ube4b, Arl11, Oaz1, Tex264, Lrrc57, Fubp1, Kyat1, Agfg2, Susd1, Tsga10, Hells, Wdr17, Nkain3, Ctr9, Trnau1ap, Hivep3, H2ac11, G6pc3, Kdsr, Nsun2, Nsd2, Ctse,
Gm11042, Nectin2, Jmjd1c, Il5ra, Vmn1r66, Lyrm1, Arhgap28, Prdm2, Esm1, Zfp354b, Srsf10, Mmab, Prkar1a, Gng4, Ppp1r7, Aqp3, Chaf1b, Eef1d, Foxred1, Ranbp10, Bcas3, Gm10985, Zmiz2, Nhlh2, Iqch,
Hcfc2, Opa3, Hemk1, Inppl1, Afap1, Birc6, Hdac9, Brip1, Rap2a, Ubl4a, Ywhaq, Rasa1, Paip2b, Crat, Foxn4, Plxnb1, Tmem278, Sdhaf4, Taar8a, Wdr75, Nudt9, Stat5b, Osgep, Clhc1, Erp27,
Fbln1, Gimap4, Cmklr2, Mmp9, Mkks, Cdk2ap1, Cnbd2, Ino80, Sox5, Zfp619, Fan1, Carhsp1, Brca2, Extl2, Zfp354c, Gdpd5, Acan, Dclre1c, Gmeb1, Cyb561d2, Rfc1, Uncx, Cbll1, Dnajc4, Or5ak20,
Mdga1, Madcam1, Cobll1, Ddx39b, Cop1, Ptp4a2, Prss37, Pa2g4, Dynll2, Tm9sf4, Bin1, Man2b2, Casc3, Pwwp2b, Nppa, Zfp719, Atp2b1, Pop4, Ccdc43, Sowahc, Tom1l2, Fus, Frzb, Mxd3, Thyn1,
Med24, Ubxn8, Slc3a2, Wbp1l, Glis2, Or52e18, Zfp788, Polr3b, Snrnp70, Amer1, Gata4, Txndc16, Vps26a, Trim45, Amot, Pxylp1, Klk1b4, Ing3, Zfp772, Eif4e2, Dcc, Zc3h11d, Slc38a8, Lsm6, Bid,
Dhrs11, Thsd7b, Fam120a, Ilrun, Ankrd13a, Cyp4f13, Pradc1, Ubr3, Galnt13, Rgl3, Fmn2, Gm42674, Aebp2, Magohb, Stx8, Pard6a, Ngdn, Taldo1, Irak3, Vmn2r106, Zfp994, Cdon, Pdzd7, Npb, Dipk1a,
Ly6m, Neurl4, Ube2e2, Tmod2, Kat7, Asphd1, Scfd2, Traj32, Elmod3, Aktip, Slco6d1, Nedd8, Hmox1, Park7, Prorsd1, Lpin1, Htr1b, Atp6v0a4, Itgb1bp1, Mrpl33, Ppp1r26, Coa7, Slc35a5, Kat6b, Usp1,
Spg7, Klhl12, Cox17, Atg2a, Rnf103, Ndufa1, Rab13, Mrps5, Stxbp3, Cenpl, Ikzf3, Ggt7, Iars2, Zfp512, Serp1, Scaf1, Cd200r1, Or4c12, Sh3glb2, Hdac11, Ccdc30, Wrn, Hars1, Bacc1, Stard6,
Zc3h18, Mapk10, Cryzl1, Sh3bp1, Tex26, Aebp1, Chchd3, Bfar, Ppp1r14d, Ifrd1, E2f8, Bcan, Tmem109, Axin2, Aco2, Reep6, Mgmt, Afmid, Gjb1, Taok1, Cep57, Nectin3, Zyx, Csrnp2, Cpd,
Klhl25, Retreg1, Map2k7, Fastkd5, Grid2ip, Top3b, Traf7, Trap1, Atp13a4, Sertm1, Or7g16, Cd300lf, Igsf9b, 1810024B03Rik, Eif3k, Lrrn1, Cbr3, Ccdc9, Foxp2, Zfp644, Myl2, Efcab11, Kctd16, Nmral1, Cux1,
Gemin5, Jpt1, Rasl10b, Lrguk, Exo5, Cr2, Rtl8c, Rtn2, Atad3a, Gm10840, Alkbh3, Iffo2, Pi4kb, Ppm1l, Pcsk5, Gtse1, Tnn, Gm973, Rigi, Arhgap26, Aff1, Pdia3, Ppp1r9a, Ppp6c, Foxd4,
Exoc4, Tle6, Wdr11, Septin4, Pfdn1, Pfn2, Pde5a, Lrig2, Etfbkmt, Fancm, Ttll5, Pfkfb1, Med12l, Ergic3, Gria4, Lrrc3, Zfp830, Rnf5, Ddx41, Bccip, Zfp513, Zfp292, Ermp1, Phyhipl, Tcp1,
Pla2g10, Dnah7a, Coro7, Arhgap17, Dlat, Lss, Qpct, Vmn2r18, Rab5b, Rundc1, Lrrc15, Rnf126, Xkr4, Eri1, Trmt10b, Snn, Fuz, Sema5a, Wipi2, Ddit3, Plagl1, Snx11, Fscn2, Mcu, Il24,
Sox8, Ccdc174, Cnot8, Rhob, Sod1, Daxx, Tbce, Calb2, Esyt1, Mpp2, Nps, Drosha, Tbc1d10b, Tnnt1, Cdc20b, Map3k14, Mtnap1, Cacnb2, Mapre1, Shc1, Cenpv, Timm8b, Spata6l, Gpr139, Agtr1b,
Nap1l1, Elof1, Zfp267, Notum, Ubl5, Gm12258, Mon1a, Spocd1, Klhl9, Akap7, Krit1, Or2at1, Mkrn3, C3ar1, Slc19a3, Ftsj3, Oxsr1, Fam161a, Igf2bp1, Cwc27, Nol4l, Gramd1b, Cdcp2, Atp5f1b, Aifm1,
Dsn1, Cadps2, Plrg1, Crbn, Tgfb1i1, Actrt3, Cep290, Or52ac1, Cyhr1, Proser2, Afg3l1, Rexo5, Pdgfc, Dlgap4, Rab15, Lcn11, Pars2, Ppp1r14b, Zmat5, Canx, Msl1, Sbf2, Srebf1, Ptk2b, Klf9,
Pxk, Mtdh, Gabra2, Or9g3, Dync2i1, Or8c17, Hectd3, Slc39a6, Naaa, Invs, Cd24a, F930015N05Rik, Ddx18, Med20, Gm10722, Rragc, Sfr1, Ciao1, Mpped1, Polr1b, Ccnt2, Or5ar1, Taf1d, Cym, Aass,
Mier1, Rnft2, Bora, Prmt5, Gdpd1, Relt, Nampt, Cdh20, Fat4, Atp13a2, Rpl36, Tspyl2, Ranbp17, Actr2, Abca8a, Lsm2, Cyb5r1, Mad1l1, Cst3, Pafah1b1, Rab12, Mxi1, Per1, Exosc2, Sec23b,
Or6c214, Usp45, Sel1l3, Tnks, Tob2, Smurf1, Nr2e1, Tmem123, Taf4b, Gm9925, Thtpa, Dbt, Cmtr1, C2cd5, Mink1, Pmp2, Pawr, Traf2, Supt20, Kif14, Nckap5, Zbtb6, Spata24, Fchsd2, Desi1,
Cntnap4, Rbm6, Mtcl3, Jup, Srp72, Rmnd5b, Or1o11, Heatr1, Cpne6, Taf3, Phldb1, Lrrc8a, Tbc1d17, Det1, Chd8, Tmem213, Frmd8, Vps16, Nedd9, Rnf13, Brf1, Fancc, Wdr76, B3gat2, Egfr,
Zfp457, Capza1, Nup210, Pdpk1, Ints6, Cdc50a, Ubash3b, Vegfd, Zfp709, Nrf1, Atp9a, Siral2, Rps3, Nrbp2, Ints6l, Zdhhc14, Atp6v1g1, Ggn, Lpcat3, Clpb, Or4f52, Pdcd10, Lsm1, Nanp, Pcdhgc3,
Smarca5, Rmp64, Coq10a, Ccnd1, Stard10, Asl, Cylc2, Atat1, Gan, Sltm, Ubn2, Gm5468, Fam20c, Ndufs7, Sf1, Setx, Mc4r, Tmem201, Lrrc41, Mau2, Gpr19, Blnk, Insyn2a, Tubgcp2, Ufsp2,
Pex10, Gtf3c2, Lman1, Gm28043, Hnrnph1, H2ac25, Zfp74, Cuedc1, Baz2a, Ap3b1, Rnf11, Gpbar1, Usp48, Vgll4, Adipor1, Rpl21, Sfxn5, Vps28, Cep120, Mmd2, Zfp597, Strn3, Ppp1r37, Zfp825, Mpz,
Rrp9, Atp6v0c, Purb, Gak, Tanc2, Nck1, Cep112, Eif4e, Epgn, Ctns, Unc79, Rbfox3, Rock2, Abitram, Sdccag8, Slc19a1, Basp1, Tmtc3, H3-3a, Slc12a2, Edf1, Tmem64, Ddx17, 4921504E06Rik, 6430550D23Rik,
Klhl22, Prr36, Slc10a7, Ifih1, H2ac18, Dbx1, Ergic2, Txnip, Rhbdd1, Jazf1, Ube2i, Cobl, Tmem43, Ip6k2, Dennd11, Or4c104, S1pr4, Otogl, Stx6, Id3, Srrm1, Tef, Adcy8, Parp3, Atp6v1f,
Slc37a1, Entpd7, Tma7, Pgd, Gpn3, Rictor, Taf15, Dcun1d4, Tbcel, Son, Angpt2, Pter, Cfap298, Commd10, Poldip3, Sgip1, Gosr2, Mt1, Tmem183a, Slc49a4, Chp1, Morf4l2, Gast, Plxna3, Epb41l3,
Bloc1s4, Egfl7, Impdh1, Aurka, Mtbp, Ech1, Yju2, Sesn3, Atp5po, Zfp708, Max, Cct3, Mmel1, Or52b1, Dhdds, Ighmbp2, Ofd1, Dgcr8, Rita1, Kcns2, Fam161b, Slitrk2, Naa25, Abca7, Slain2,
Kcns1, Pxmp4, Ptbp1, Icam4, Hspa1b, Serhl, Or5t16, Snrpb, Lrrc42, Prrc2a, Rimklb, Ankra2, Nsun3, Usb1, Pigb, Ano1, Pde4b, Pax6, Cadm3, Trim25, Rnase1, Pilra, Parvb, Gpr151, Mcl1,
Pah, Dmxl2, Uqcrh, Nmur2, Senp6, Gucy2g, Dpys, Gm10384, Krtap19-2, Snrpn, Magi3, Col4a2, Aoc1l2, Zkscan6, D3Ertd751e, Nup153, Polr1g, Farp2, Eya3, Syncrip, Aida, Dnal4, Map2k6, Ruvbl2, Krt90,
Glrx2, BC034090, Higd1b, Ccdc186, Opn5, Gm28044, Kynu, D630044L22Rik, Gtf2f1

Transcription factor: Onecut2 (one cut domain, family member 2)
